Organism: Homo sapiens
Source: DGIdb

Targets (26):
- CACNA1E (calcium voltage-gated channel subunit alpha1 E): blocker; ChEMBL
- CACNG4 (calcium voltage-gated channel auxiliary subunit gamma 4): blocker; ChEMBL
- CACNA2D3 (calcium voltage-gated channel auxiliary subunit alpha2delta 3): blocker; ChEMBL
- CACNA2D2 (calcium voltage-gated channel auxiliary subunit alpha2delta 2): blocker; ChEMBL
- CACNG5 (calcium voltage-gated channel auxiliary subunit gamma 5): blocker; ChEMBL
- CACNG6 (calcium voltage-gated channel auxiliary subunit gamma 6): blocker; ChEMBL
- CACNA1C (calcium voltage-gated channel subunit alpha1 C): blocker; ChEMBL
- CACNA1G (calcium voltage-gated channel subunit alpha1 G): blocker; ChEMBL
- CACNA1B (calcium voltage-gated channel subunit alpha1 B): blocker; ChEMBL
- CACNB3 (calcium voltage-gated channel auxiliary subunit beta 3): blocker; ChEMBL
- CACNG8 (calcium voltage-gated channel auxiliary subunit gamma 8): blocker; ChEMBL
- CACNA1S (calcium voltage-gated channel subunit alpha1 S): blocker; ChEMBL
- CACNA1I (calcium voltage-gated channel subunit alpha1 I): blocker; ChEMBL
- CACNA1H (calcium voltage-gated channel subunit alpha1 H): blocker; ChEMBL
- CACNB1 (calcium voltage-gated channel auxiliary subunit beta 1): blocker; ChEMBL
- CACNG7 (calcium voltage-gated channel auxiliary subunit gamma 7): blocker; ChEMBL
- CACNG3 (calcium voltage-gated channel auxiliary subunit gamma 3): blocker; ChEMBL
- CACNA1D (calcium voltage-gated channel subunit alpha1 D): blocker; ChEMBL
- CACNB2 (calcium voltage-gated channel auxiliary subunit beta 2): blocker; ChEMBL
- CACNG2 (calcium voltage-gated channel auxiliary subunit gamma 2): blocker; ChEMBL
- CACNA1A (calcium voltage-gated channel subunit alpha1 A): blocker; ChEMBL
- CACNG1 (calcium voltage-gated channel auxiliary subunit gamma 1): blocker; ChEMBL
- CACNA2D4 (calcium voltage-gated channel auxiliary subunit alpha2delta 4): blocker; ChEMBL
- CACNA2D1 (calcium voltage-gated channel auxiliary subunit alpha2delta 1): blocker; ChEMBL
- CACNA1F (calcium voltage-gated channel subunit alpha1 F): blocker; ChEMBL
- CACNB4 (calcium voltage-gated channel auxiliary subunit beta 4): blocker; ChEMBL

Compound: PHLOROGLUCINOL
